# Calcium signaling pathway

Organism: Homo sapiens
Source: miEAA, miRPathDB KEGG mature

microRNAs (14):
hsa-miR-1246 hsa-miR-203a-5p hsa-miR-6886-3p hsa-miR-490-5p hsa-miR-6850-3p hsa-miR-133a-3p hsa-miR-938 hsa-miR-301a-5p hsa-miR-143-3p hsa-miR-5590-5p hsa-miR-219a-5p hsa-miR-532-3p hsa-miR-6735-3p hsa-miR-1268a
